Set: muscle cell migration
Species: Homo sapiens
Database: Harmonizome dataset GO Biological Process Annotations 2023
Description: The orderly movement of a muscle cell from one site to another, often during the development of a multicellular organism. (Gene Ontology, GO_0014812)
Link: http://amigo.geneontology.org/amigo/term/GO_0014812
Set type: biological process
Association: gene-biological process associations from curated gene annotations
Measurement: association by literature curation

Genes (10):
AAMP, CCN3, DDR1, ITGB1BP1, ITGB3, MEGF10, PLAT, ROCK1, SIX1, THBS4
